Organism: Homo sapiens
Source: Rat Genome Database disease ontology annotations
Evidence codes: EXP inferred from experiment; IAGP association of genotype and phenotype; ISO sequence orthology

Genes annotated directly (19):
- ABCC6 (ATP binding cassette subfamily C member 6): IAGP from ClinVar; IAGP from ClinVar PMID:10811882; IAGP from ClinVar PMID:10954200; 7 more
- APC (APC regulator of Wnt signaling pathway): EXP from CTD PMID:24430131
- AVP (arginine vasopressin): EXP from CTD PMID:6983645
- BCL6 (BCL6 transcription repressor): EXP from CTD PMID:38164749
- CD36 (CD36 molecule (CD36 blood group)): IAGP from ClinVar PMID:25741868
- CHEK2 (checkpoint kinase 2): IAGP from ClinVar PMID:10617473
- CSF2 (colony stimulating factor 2): EXP from CTD PMID:11732872
- CYP2C19 (cytochrome P450 family 2 subfamily C member 19): susceptibility, IAGP PMID:25605208
- IRF4 (interferon regulatory factor 4): EXP from CTD PMID:38164749
- ITGA2B (integrin subunit alpha 2b): IAGP from ClinVar PMID:11798398
- KCNA1 (potassium voltage-gated channel subfamily A member 1): IAGP from ClinVar PMID:28492532
- LTF (lactotransferrin): EXP from CTD PMID:15651117
- MOCS2 (molybdenum cofactor synthesis 2): IAGP from ClinVar PMID:10053004
- NOTCH1 (notch receptor 1): IAGP from ClinVar PMID:25741868
- SETD5 (SET domain containing 5): IAGP from ClinVar PMID:25741868
- SI (sucrase-isomaltase): IAGP from ClinVar PMID:25741868
- SPOP (speckle type BTB/POZ protein): IAGP from ClinVar PMID:25741868
- VWF (von Willebrand factor): IAGP from ClinVar PMID:16985174; ISO PMID:9790822
- XIAP (X-linked inhibitor of apoptosis): IAGP from ClinVar PMID:19398375

Further genes annotated to more specific terms (3):
AGT, CYP2C9, TRPM4

Disease: Gastrointestinal Hemorrhage
Bleeding in any segment of the GASTROINTESTINAL TRACT from ESOPHAGUS to RECTUM.
Identifier: DOID:9008975
Synonyms: gastrointestinal hemorrhages; hematochezia; hematochezias
Parent terms: is a gastrointestinal system disease; is a Hemorrhage
Child terms with annotated genes: Peptic Ulcer Hemorrhage (2); Melena (1); Hematemesis (2)
